# malignant hypertension

Organism: Mus musculus
Source: Alliance of Genome Resources disease annotations
Evidence codes: IEA electronic annotation

A hypertension that is characterized by rapid onset of extremely high blood pressure.

Associated genes (1):
- Adm (adrenomedullin): marker via orthology, IEA based on ADM (Hsa)

Further genes annotated to more specific terms (3):
- Prkg2 (protein kinase, cGMP-dependent, type II)
- Slc9a3 (solute carrier family 9 (sodium/hydrogen exchanger), member 3)
- Nherf1 (NHERF family PDZ scaffold protein 1)

Identifier: DOID:10824
Parent terms: is a hypertension
Child terms with annotated genes: malignant hypertensive renal disease (3); malignant secondary hypertension (3)
